microRNA: gga-miR-1608
Species: Gallus gallus
Database: miRDB v6.0
Method: targets predicted by MirTarget, scored from 50 to 100; a score above 80 is most likely real

Predicted targets, score 80 to 90 (66):
- NSUN3 (NOP2/Sun RNA methyltransferase family member 3)
- AGPAT5L (1-acylglycerol-3-phosphate O-acyltransferase 5 like)
- THUMPD2 (THUMP domain containing 2)
- SERPINB2 (serpin family B member 2)
- NUFIP1 (NUFIP1, FMR1 interacting protein 1)
- NFE2L1 (nuclear factor, erythroid 2 like 1)
- TOM1L2 (target of myb1 like 2 membrane trafficking protein)
- ZAP1 (zinc finger antiviral protein 1)
- RPS6KA3 (ribosomal protein S6 kinase A3)
- FBXO28 (F-box protein 28)
- DTX4 (deltex E3 ubiquitin ligase 4)
- F13B (coagulation factor XIII B chain)
- PRKAB2 (protein kinase AMP-activated non-catalytic subunit beta 2)
- GPR12 (G protein-coupled receptor 12)
- LARP4 (La ribonucleoprotein domain family member 4)
- AP1S2 (adaptor related protein complex 1 sigma 2 subunit)
- MICALL1 (MICAL like 1)
- IL1RL2 (interleukin 1 receptor like 2)
- PCYOX1 (prenylcysteine oxidase 1)
- LMNAL (lamin A/C like)
- EPHB2 (EPH receptor B2)
- EPHA7 (EPH receptor A7)
- PITPNM2 (phosphatidylinositol transfer protein membrane associated 2)
- CYP3A4 (cytochrome P450 family 3 subfamily A member 4)
- DNAJB14 (DnaJ heat shock protein family (Hsp40) member B14)
- VSNL1 (visinin like 1)
- RAB11AL (RAB11A like member RAS oncogene family)
- FRA10AC1 (FRA10A associated CGG repeat 1)
- LOC417113 (carboxyl-terminal PDZ ligand of neuronal nitric oxide synthase protein-like)
- MLLT1 (MLLT1, super elongation complex subunit)
- TNFAIP2 (TNF alpha induced protein 2)
- SMARCD2 (SWI/SNF related, matrix associated, actin dependent regulator of chromatin, subfamily d, member 2)
- EIF1 (eukaryotic translation initiation factor 1)
- FKBP8 (FK506 binding protein 8)
- ATG4B (autophagy related 4B cysteine peptidase)
- TPM2 (tropomyosin 2)
- SLC2A9 (solute carrier family 2 member 9)
- TRPM7 (transient receptor potential cation channel subfamily M member 7)
- HOXB2 (homeobox B2)
- BCAT1 (branched chain amino acid transaminase 1)
- PSD3 (pleckstrin and Sec7 domain containing 3)
- ATP8B3 (ATPase phospholipid transporting 8B3)
- IPO5 (importin 5)
- GALNT18 (polypeptide N-acetylgalactosaminyltransferase 18)
- KATNAL1 (katanin catalytic subunit A1 like 1)
- SURF6 (surfeit 6)
- CEP120 (centrosomal protein 120)
- PA2G4 (proliferation-associated 2G4, 38kDa)
- TNR (tenascin R)
- AKAP12 (A-kinase anchoring protein 12)
- RFNG (RFNG O-fucosylpeptide 3-beta-N-acetylglucosaminyltransferase)
- KAT7 (lysine acetyltransferase 7)
- DNAJB5 (DnaJ heat shock protein family (Hsp40) member B5)
- ADRA2C (adrenoceptor alpha 2C)
- CNRIP1 (cannabinoid receptor interacting protein 1)
- HIGD1C (HIG1 hypoxia inducible domain family member 1C)
- ADAM9 (ADAM metallopeptidase domain 9)
- GATC (glutamyl-tRNA amidotransferase subunit C)
- CHIR1AB17 (cluster homolog of immunoglobulin like receptor 1AB 17)
- ADHFE1 (alcohol dehydrogenase, iron containing 1)
- AGK (acylglycerol kinase)
- E2F1 (E2F transcription factor 1)
- PPP1R13B (protein phosphatase 1 regulatory subunit 13B)
- TSPAN7 (tetraspanin 7)
- SLC9A2 (solute carrier family 9 member A2)
- ATP2B4 (ATPase plasma membrane Ca2+ transporting 4)

Predicted targets, score 90 to 100 (29):
ASB10 AvBD11 CD1F CD3E DAGLA EGLN3 FRS3 GATSL2 GCHFR HPCAL4 HPDL KCNQ2 LEUTX LMF1 LOC430433 NXNL1 PARP9 PDZK1IP1 PLXNA1 PSME3IP1 RAD51B RASL10B SGK3 SLC38A1 SOGA1
STMN1 TBCC VAMP7 YWHAZ

Transcript models since retired from RefSeq, score 80 or more (57):
- XM_004937117
- XM_015277815
- XM_015292542
- XM_425517
- XM_015277458
- XM_015286423
- XM_015296737
- XM_427629
- XM_015288580
- XM_015277812
- XM_015290688
- XM_015298976
- XM_004935624
- XM_015290310
- XM_416699
- XM_015285305
- XM_015283922
- XM_004934392
- XM_015282511
- XM_015298374
- XM_015283988
- XM_015290311
- XM_425704
- XM_015283741
- XM_004937116
- XM_420471
- XM_015292693
- XM_004947099
- XM_015296635
- XM_015290313
- XM_004947102
- XM_004947100
- XM_015296684
- XM_004943127
- XM_015289359
- XM_015294379
- XM_015283742
- XM_015296639
- XM_015289953
- XM_015277459
- XM_015296637
- XM_004950654
- XM_015292692
- XM_015296636
- XM_015286372
- XM_015290315
- XM_015293146
- XM_015277811
- XM_015300147
- XM_015293603
- XM_015276478
- XM_015286373
- XM_015296685
- XM_416915
- XM_004937876
- XM_015281308
- XM_015296683
